Organism: Homo sapiens
Source: ENCORI (starBase), predicted sites supported by Argonaute CLIP-seq

Targets (1386):
ACACA, SLC11A2, ERLIN2, ARSJ, SELENON, DDAH1, MTX3, COX18, MAML1, SHCBP1, C14orf119, PGD, BAK1, WDFY1, TMEM143, MPRIP, RTL8A, TNFSF9, YKT6, STAT3, PEDS1, SLC6A17, IP6K1, CAPRIN1, PTPRF,
HAND2, RUSC1, PRICKLE1, ERBB3, SRCAP, CANT1, UNC13B, LTBP2, ARF1, SCN1B, ARFGAP2, BBC3, OLR1, TBC1D9, WAPL, IGSF8, ZNF589, LDLRAD3, B4GALT1, CSF1, ABHD14B, NSD2, PIP5K1C, NME3, PCDHGB6,
CDC42EP3, HADHB, AMMECR1L, CLEC11A, BHLHE41, NOTCH1, BRCC3, SLC71A2, PTGES, IMPACT, ERF, PMEPA1, CD46, ERO1A, ZNF740, E2F2, C11orf24, RAB3D, SPRING1, CRCP, ARID5B, ENAH, KIF5A, WASF1, NR6A1,
PDPK1, ZBTB4, KMT2A, SYN1, PLEC, PRUNE1, SH3BGRL3, SGSH, UBE2V1, TIMP1, EIF1AD, SLC2A1, ECT2, CKAP5, LARS1, ACVR2B, HIC2, PIGS, UBQLN2, DIP2B, PXN, NRXN3, SLC2A3, MSI2, LYRM7,
PTPN2, CTNND1, MTMR12, CANX, KCTD20, GASK1B, ZNF17, SIK3, LIMCH1, AC136475.9, HLA-B, AGPAT3, RBM38, PCDHGA1, PURB, MGLL, EFEMP1, PDE4DIP, NUDT21, NUDCD3, CNP, COLGALT1, HMGA2, GTPBP2, BPHL,
TNFRSF1A, NAA40, GRK2, AMIGO1, NXPH4, MRPS25, ZNF614, PHF23, PPM1G, ZFP36, KITLG, BCAP31, ZNF430, NCOA3, TRAF7, CXCL12, CDC6, GALC, TRIM24, CELF2, WDR82, GANAB, TIMP2, KBTBD6, DCTN1,
MTRFR, TMEM51, NCEH1, VGLL3, TMEM151B, PPP6C, PCDHGB5, DDX46, POGLUT3, TUB, MYLIP, GSE1, APH1B, FGFR3, KIF5B, CDK19, FAXDC2, POLD2, NAGK, SDC1, SLC18B1, PRCP, ZNF3, CALU, HAS3,
STK39, GLUL, AC006030.1, ATXN7L1, CHST12, SUMF2, MACROH2A1, CACUL1, SCAF11, SMC1A, PKNOX1, TFDP2, SERF2, NOP56, EFNB2, ZNF12, L1CAM, BSN, ELOVL1, PPP2R1A, AKAP10, LAPTM5, ZNF445, LHFPL2, CTXN1,
ILF2, DLC1, BIRC5, PLAGL2, ALDOA, CCP110, KIF3A, GTPBP10, PANK3, C19orf47, TGFBR3, TIAL1, PCDHGB3, AGO1, DBN1, RNPEPL1, PPAN, CGNL1, PNMA1, LAMTOR4, FITM2, STRN4, OSMR, ARFGEF2, PGS1,
FAM53C, AIRIM, PCDHGA11, KLF6, VOPP1, EXPH5, FOXRED2, MRAS, UBE2L6, MIDEAS, SLC35B2, HSPG2, RUNX2, DDX24, MYO18A, TP53I11, SLITRK3, PDS5A, NUCB1, RNASEH2B, MAN1A2, IPO8, YBX3, MXD1, KAT2A,
BBS10, CYB561A3, TMSB10, ATXN7L3, PRMT2, BCAM, HDGF, BCAT2, EEIG2, TM9SF4, BMP1, UBA52, QTRT2, XPO5, KLB, OAF, SPINDOC, SERTAD3, GBF1, SS18, CYB561D1, FLNB, TUBB4B, KLC2, GRPR,
MTHFD2, MYO6, NFAT5, DRC8, JOSD1, BMPR2, PLK1, ASB1, VAT1, SLC6A8, DIXDC1, SLC9A1, KIF1A, CRYL1, SLC37A3, PEG10, SYP, ORAI2, STXBP3, PCYOX1, CNOT6L, PIN1, HPCAL1, YWHAH, MPZL1,
KIAA1191, POLR2J3, SALL2, TCF4, RFTN1, PPP2R2A, TPP1, MAP1B, UBE2G1, WDR37, TRAM2, ASAH1, DDR2, DAG1, ADO, VIM, STK40, MARCHF3, RAB30, METTL8, EXOSC2, PLA2G12A, TNS1, SOAT1, SEMA4G,
NCKIPSD, IKBKE, SCD, SUFU, TSTD2, ALDOC, MIER3, SLC25A23, ADSS2, GGPS1, GRAMD2B, ARHGAP32, PDGFA, TRIP12, SMG7, MTMR3, TRIB1, DNAJC10, GREM1, RNF217, MINK1, CCDC43, GTF3C2, SLC35E1, ABL2,
GFAP, MAP3K11, GNB1, ISCA1, NT5C2, E2F3, SPOPL, PCDHGC3, SNRPD2, TMOD3, TIGAR, EIF4EBP2, MAVS, SEPTIN9, CDYL, FASN, TGFBR2, PRDM1, FAM8A1, RFC1, MBNL1, TAB1, HSPA4, RAB1B, KLHL21,
SLC7A1, CCNYL1, SLC7A5, PTPA, COA1, PHF20, RC3H1, PELI1, DUSP4, TNRC6A, NUTF2, KCTD10, HS3ST2, MIGA1, NT5C3A, RB1CC1, PCDHGB7, AC093512.2, PPIB, PRR11, ARRB1, MAP3K9, NCAM1, MCRS1, PHF2,
MEF2D, TMEM50A, RCC2, TRIM44, HDGFL3, ATP7B, KLF11, MAPRE1, RAD21, STX17, GAA, BTAF1, PHC2, DNM1, PAK1IP1, BET1L, SPTLC1, AC025165.3, RFWD3, ZNF721, GALNT10, SPRY2, FAM217B, SENP2, KIAA0319L,
MTFR1, GRSF1, BTBD2, PCDHGB4, IQSEC2, RAVER1, ZKSCAN8, HIGD2A, SMAD3, CMTM3, MRPL19, SRGAP2, PNPLA6, ZNF346, BASP1, IQGAP1, TAX1BP3, TEAD3, DNAJB1, CTSC, AP1S2, NES, CTDSP2, OPALIN, ABCF2,
TMED9, PCMTD1, CYB5R3, DKK3, EEA1, TBCC, SERPINH1, MMGT1, GRHL2, TMEM245, MRTO4, TNNT2, ITPRIP, MAP4, FADS1, VHL, POU2AF1, APH1A, ORC2, FKBP5, SLC2A12, ANO6, ITGA3, KANSL1L, FOXO3,
MGAT4A, STK17B, SIN3B, ADGRG1, RER1, CCN5, FAM234A, NAA60, FBXO11, GDPD5, MASP1, TBP, UBE3C, HSPB8, PCDHGA7, CMIP, SHE, CRKL, NIPSNAP1, LYNX1, PCDHAC1, DR1, CAVIN1, ZNF532, FIGNL2,
TIPARP, KIFC2, MTDH, TIE1, GALNT16, STK35, PCLAF, PDGFB, CASP2, PLEKHB2, GNAZ, TJAP1, VGLL4, KCNA1, MLX, LCOR, JMJD1C, ZNF585A, BCAS1, TMEM43, BAP1, DIDO1, FKBP1A, ARF3, SYVN1,
SLC25A25, ARL5B, TTL, LIMA1, PGM2L1, ABCF3, DUSP2, MKI67, VIL1, CDV3, KLHL8, ARL1, ABRAXAS1, EPDR1, IPO5, GIGYF1, COG5, NF2, MTPN, SP1, WNK2, RRAGC, SLC9A6, SMURF2, CERK,
SRRM2, BPNT2, LRP10, KTI12, SATB1, ST6GALNAC4, GIGYF2, MECP2, FAM20B, CUX1, VPS39, GLMP, ST3GAL2, ARHGEF18, TSC22D2, TCF3, DOCK3, PIP4K2A, PPARD, SCRN1, PGF, ZER1, HOXD1, AC106886.5, MTMR4,
TOM1L2, LAMC1, EYA3, ATP6V0A1, KMT2C, PTBP3, TJP2, IPO9, PIGQ, LDB3, KCMF1, ARFGAP3, MTURN, SIRAL1, CLEC14A, MED26, FBXO17, ATP13A2, NDST1, KMT2D, SPRY4, SRPRA, PACS1, ATOSB, TMPPE,
VANGL1, CHD3, SLC35A4, SLC25A36, DLGAP4, PCDHGA12, GALNT7, GCLC, BRPF1, FOXP2, SMARCD1, SEPTIN2, PPHLN1, DOCK5, NRIP1, PHKB, GRIA2, COCH, LAMP2, FAM222B, RIPOR1, ZKSCAN1, TIMM13, FMNL3, RABGEF1,
KLC1, CCDC97, GLYR1, NRTN, SDC3, GALNT1, CBX5, FAM219A, SPRED2, SOCS6, SOCS7, SLC75A1, MORC3, NFATC2IP, MAPRE2, ARG1, H1-0, MYH9, SECISBP2L, UBXN7, DVL3, GNPNAT1, PLAT, TNPO2, ZNF322,
DCTN5, MAN1A1, SLC7A11, DEAF1, DMWD, ANKFY1, CECR2, MTHFR, BAZ2A, TUBA1C, AAK1, SYT5, DHCR24, NOP16, CSRP1, ZSWIM1, DCP2, MXRA7, SUCO, DNAJC5, PDZD8, ENTPD1, ZNF264, STK4, CBR4,
RANBP9, P2RX5-TAX1BP3, CHST1, SLC7A8, AGTPBP1, MYO9B, ATP5PB, PFKFB2, WSB1, KCNQ4, YWHAB, GIT1, USP22, TFRC, ARFGEF3, NONO, HOXB9, NAA50, POPDC1, CTDSPL, CS, ZNF529, PHLPP2, SGTA, EIF4G3,
BCL3, TMEM59, SAMD9L, MOB3B, VAMP3, SRSF7, ALPL, VAMP2, MLEC, CYB561, CDC42BPB, FBXO31, RNF4, MED22, TMED8, GP2, ADAM19, CDH5, ASPH, EZR, NUP210, PTPN9, CDC25A, SAPCD2, RBFOX2,
ITGA10, MPHOSPH9, GNG13, NUFIP2, XYLB, PCDHGA8, DBNL, POLR1E, RABL6, ZNF516, AP5M1, GTF3C1, P2RX5, TOMM40L, GPR137B, LNPEP, IGF2BP3, PIK3C2B, AP1S1, LCP1, DRAM1, NDRG3, EHD1, FOXD2, SEC61A1,
MTAP, RMI1, ELK4, MEX3A, CLN6, RUNDC1, MAML2, CTDNEP1, SERPINB6, DFFA, LEPROTL1, EGLN2, CARD10, TGM2, CHURC1, CD93, CD83, TULP4, CMTM4, TPRG1L, ITIH2, ATRN, HMGA1, CDK18, SPOCK2,
DEDD, MTR, ANKRD50, ANKRD13C, NIPAL3, OTUD4, ZBTB40, CLSTN1, JRK, PPP1CC, INPP5A, RIN2, ATP9A, MMD, DUS4L-BCAP29, CTTN, SLC29A4, SRF, MYO9A, BACH2, AMER1, IGF2, MARK1, EIF2AK4, AKAP11,
NOL4L, FBLN5, PCDHGA3, FARP1, PCDH19, EI24, CYTH1, KIF2A, SERBP1, TADA2A, CLK2, VAPB, RAB4B-EGLN2, DSN1, NLGN2, PPTC7, VCF1, AL358113.1, ARL2, SHANK2, ROBO4, TMBIM6, MTF2, COL1A1, BLTP2,
BRD1, TOB2, EPB41L5, ATN1, HOXC11, ATP6V1E1, SENP5, USP4, ZC3HAV1, MYCN, MAPKAPK2, MAL2, BCORL1, MID1IP1, CCAR1, REXO1, SZRD1, FRMD8, FAM117B, LRRTM2, CD74, BGN, PLXNA2, ZDHHC7, STAU1,
HIPK1, ARID1B, MAP1LC3B, IGFBP5, EIF2S3, SYNJ1, PLXNA1, FBXO28, UGT8, NAV2, NSD3, MRPS16, SYAP1, ITSN1, GPATCH11, ARFGAP1, NDOR1, VMA21, ARL2BP, FZR1, RALGAPB, KDM3B, TEAD2, SORT1, TSR1,
NUB1, ZNF507, CDH1, ZBTB7B, ONECUT3, WARS2, ADAMTSL1, NREP, RAB6B, GLG1, CCNG1, ZNF580, EFHC1, CEP55, FGFR1, PPL, PYCR3, CNPPD1, ARHGAP35, SMG5, SHROOM4, PCNT, ATP5MC1, CAPNS1, PRKAR2A,
IDH3G, RASL10B, ICMT, PDCD4, YIPF4, SMURF1, MRC1, MLF2, RPL7L1, TWSG1, CDC42EP1, STXBP4, COX10, ABL1, RAB13, AP001931.2, MRTFB, PC, NMRK2, XPOT, COPS7B, MAF, ZNF443, IGFBP3, TLNRD1,
STAT6, NFE2L1, PCDHGC4, MOB3A, FZD5, NEDD4, PRKCA, LIMD2, SLC25A6, MSRB3, TSPAN14, UPK3BL2, IGF2BP1, RAB11FIP5, ARCN1, CLIC4, BRWD1, SORL1, PXMP4, STK24, ZNF799, TEX14, CRIPT, ZFHX3, CCDC127,
ARID3A, MTM1, CDK6, PEPD, SH3GL1, TLN1, EPHX1, ZNF483, TK1, ZYG11B, CLCN5, STX16, DTNA, EEIG1, YWHAE, G6PC3, RUNX1, TRIM28, XIAP, ZCCHC3, KRT7, ZNFX1, TNRC6B, BROX, BCL2L11,
SHTN1, TBC1D14, GAS1, ATG2A, HMGCR, PALM, RHOA, PLAG1, FOSL2, GPD1L, PCSK7, STX6, VTI1A, KIF3C, BSG, RARA, PYGO2, MAFG, ATXN2L, STK38, PVR, CCL22, MARK2, CD320, PCDHGB2,
UBE2R2, CNNM2, MYRF, ATP1A2, NASP, IFITM1, ZBTB47, MDM4, SCN3B, PRRG4, HP1BP3, SNX22, ACVR1B, ADD2, STAT5B, KCTD16, CTNND2, WLS, RNF125, GPR155, PDE4A, TMEM127, ANP32E, SLC29A2, ANGPTL4,
FAT3, APEX1, ADCY9, CCND1, ADCY6, IGFBP4, HDDC2, KNOP1, OLFM1, RELL1, SH3BGRL2, NOTCH3, PMP22, SSR2, MYCT1, WSB2, MAPRE3, PHLDA3, SC5D, EID2B, SPIN1, PEDS1-UBE2V1, PPIF, SLC25A5, MGAT5,
MDK, SUGP2, TMEM94, RBM10, XPR1, CHERP, CDKN2B, PHLDA1, KDM2A, SFXN1, SFT2D1, ATP2B2, RBM47, LRRC58, BMP2K, CHUK, NFIX, AMOTL1, LARP1, MED1, CAVIN2, SERP1, SLMAP, NUS1, ZNF827,
PSD3, EMP2, IGF1R, CCDC186, DENND5A, SMARCC1, ZHX3, IPPK, DACT3, CYFIP2, TCP11L1, FCMR, CALCOCO1, MAP7D1, SLC38A2, CHMP4B, TTLL12, KAT6A, SF3B4, CBX6, HHIP, WDR47, CYBRD1, PCDHGA10, YME1L1,
FOXK2, LMNB2, RAB8A, GRWD1, TOMM70, ANKRD17, SMIM3, ABLIM1, ARNT2, CHAC1, PROSER1, LAMTOR1, GNL3L, KCNN3, MAU2, THEM6, TCOF1, EEF1AKMT3, BCL2L2, FN1, CIRBP, KIF11, TSPAN9, LYSMD1, FAM43A,
OCRL, OAZ1, KDM6B, HNRNPU, TMCC2, SORBS3, SLC6A6, CHD7, HTT, EGR2, MYSM1, DLG2, RPRD1B, DAB2, FLT1, MTRR, AC027644.4, STARD7, HECTD3, MINDY2, TSPYL4, PLA2G15, MED11, ZNF282, COL5A1,
TCAF2, PCDHGA2, NTRK2, ISOC1, BMP4, ZBTB41, UBE3B, PLAU, PIP4K2B, G3BP2, RTL6, PRLR, TRAPPC4, DYRK1A, IGDCC3, CTTNBP2NL, MC1R, THOC7, MED6, EIF4H, NUDT16, SUMO1, SEMA4D, AQP3, DSEL,
SPATA2, WNK1, GRB10, GNAO1, USP42, THY1, PLCXD3, TBC1D13, TMEM87A, NHLRC3, PCDHGA5, OPCML, DDOST, MIDN, PDE3B, LRATD1, KCTD15, PCDHGB1, PPME1, ANKRD52, MESD, ASAP1, ATRAID, G6PD, KCTD12,
RAP2C, CAMK1, WARS1, TP53INP1, CAP2, TRA2B, ATP2B4, PGP, PAFAH1B3, MYOCD, SLC1A5, ZNF460, CCDC6, HOXC8, PLEKHA5, CALM3, NIPA2, DSG2, ZDHHC12, PSMA6, IST1, PLXND1, RERE, NHSL1, ZNF462,
AC105052.3, ABI2, GATAD2B, TAF1C, RICTOR, DNAJC11, ANKRD13B, CHRAC1, INO80D, STIM1, PRICKLE2, LRRC20, IGF2R, RECK, DNAJB12, GPR108, PCDHGA4, PRKAA2, LPCAT1, PHACTR4, MON1B, HSPB6, LONP2, PKM, TBC1D22B,
AC011511.4, RTL10, HOXA3, PCDHGA6, SOWAHC, MRS2, TMX3, GCC2, TMT1A, RTN3, FYCO1, MAFK, YIPF5, FSTL3, HYOU1, PCGF3, MCOLN2, LYPD3, AC132217.2, SLC25A29, MSN, ARHGAP31, PEA15, SEPTIN3, WDR7,
ETF1, PACSIN2, LYPD6, IDH3B, ARHGEF40, SEPTIN8, CEP78, PTPRE, RAB11FIP4, KHDRBS1, DSTYK, FKBP4, WDR36, SLC31A1, BCL2L1, BAG4, UPK3BL1, SNX11, SOX4, METTL2B, C1S, DNM2, SYNJ2BP, CCNT2, PRR12,
SMYD2, EFNA1, FOXJ3, WNT7B, RGS16, AL121594.1, CDAN1, NRGN, YWHAG, IBA57, SETD5, FIGN, PA2G4, TSPAN7, SGTB, GOLGB1, GPSM1, SP2, RAC2, TEX261, ADM2, CCNF, NR3C1, CYP20A1, EP300,
CHST3, GPX3, MMP2, SMCR8, GRK3, FBXW11, MSH2, NFASC, PHF6, VCL, NUAK2, SLC1A3, CHMP3, CDCA4, CERS6, ALG3, SLIT2, XTBD1, RPL15, AP1S3, GIPC2, ZNF618, TMEM216, SLC7A6, DICER1,
CDKN1B, AP001267.5, JAM3, TLR4, PRPF38B, FKTN, TMTC2, FOSL1, BCL9L, CEP350, ATP6V0E2, PCDHGC5, MET, SNAPC3, UBE2G2, PCDHGA9, CLSPN, TLK1, MPV17, PHACTR2, IER5, PPM1E, ADAM10, ZNF503, DPYSL5,
MAPK1, CCN1, ANGPTL2, PODXL, PAICS, PREB, HUWE1, ATP6V0B, SUCLA2, TINAGL1, LARP4B

microRNA: hsa-miR-122-5p
